Organism: Candida dubliniensis CD36
Source: Gene Ontology annotations
Aspect: biological process
Evidence codes: IEA electronic annotation

Genes annotated directly (2):
- RNR1 (ribonucleotide-diphosphate reductase subunit): acts upstream of or within, IEA
- RNR21 (ribonucleotide-diphosphate reductase subunit): acts upstream of or within, IEA

GO term: dCDP biosynthetic process
The chemical reactions and pathways resulting in the formation of dCDP, deoxycytidine 5'-diphosphate.
Identifier: GO:0006240
Synonyms: dCDP anabolism; dCDP biosynthesis; dCDP formation; dCDP synthesis
Parent terms: is a deoxyribonucleoside diphosphate biosynthetic process; is a pyrimidine deoxyribonucleoside diphosphate biosynthetic process; is a pyrimidine deoxyribonucleotide biosynthetic process; is a dCDP metabolic process
